# MK2-IN-3

Organism: Homo sapiens
Source: Probes & Drugs

Targets (41):
- PLK4 (polo like kinase 4): biochemical pActivity 7.2
- DYRK1A (dual specificity tyrosine phosphorylation regulated kinase 1A): biochemical pActivity 8.4
- MKNK1 (MAPK interacting serine/threonine kinase 1): biochemical pActivity 5.24
- CLK2 (CDC like kinase 2): biochemical pActivity 5.9
- MAPK9 (mitogen-activated protein kinase 9): biochemical pActivity 6.4
- CDK1 (cyclin dependent kinase 1): biochemical pActivity 5.4
- RPS6KB1 (ribosomal protein S6 kinase B1): biochemical pActivity 6.0
- CSNK1G2 (casein kinase 1 gamma 2): biochemical pActivity 6.5
- PIM3 (Pim-3 proto-oncogene, serine/threonine kinase): biochemical pActivity 7.5
- SRPK1 (SRSF protein kinase 1): biochemical pActivity 5.4
- MKNK2 (MAPK interacting serine/threonine kinase 2): biochemical pActivity 6.0
- CSNK1D (casein kinase 1 delta): biochemical pActivity 6.7
- CAMK2G (calcium/calmodulin dependent protein kinase II gamma): biochemical pActivity 5.4
- MAPKAPK2 (MAPK activated protein kinase 2): inhibitor; biochemical pActivity 8.07
- MAPK8 (mitogen-activated protein kinase 8): biochemical pActivity 6.5
- MAP4K4 (mitogen-activated protein kinase kinase kinase kinase 4): biochemical pActivity 6.8
- DYRK3 (dual specificity tyrosine phosphorylation regulated kinase 3): biochemical pActivity 7.1
- MAPKAPK5 (MAPK activated protein kinase 5): inhibitor; biochemical pActivity 6.09
- PRKD2 (protein kinase D2): biochemical pActivity 7.4
- MAPK12 (mitogen-activated protein kinase 12): biochemical pActivity 5.3
- MINK1 (misshapen like kinase 1): biochemical pActivity 5.5
- CSNK2A1 (casein kinase 2 alpha 1): biochemical pActivity 6.2
- CSNK1G1 (casein kinase 1 gamma 1): biochemical pActivity 6.6
- PRKAA1 (protein kinase AMP-activated catalytic subunit alpha 1): biochemical pActivity 6.0
- MAPKAPK3 (MAPK activated protein kinase 3): inhibitor; biochemical pActivity 6.68
- CAMK2D (calcium/calmodulin dependent protein kinase II delta): biochemical pActivity 6.1
- CSNK1A1 (casein kinase 1 alpha 1): biochemical pActivity 6.0
- CLK4 (CDC like kinase 4): biochemical pActivity 7.2
- MAP4K2 (mitogen-activated protein kinase kinase kinase kinase 2): biochemical pActivity 5.7
- DYRK4 (dual specificity tyrosine phosphorylation regulated kinase 4): biochemical pActivity 6.5
- AURKB (aurora kinase B): biochemical pActivity 6.2
- PIM2 (Pim-2 proto-oncogene, serine/threonine kinase): biochemical pActivity 6.4
- DAPK3 (death associated protein kinase 3): biochemical pActivity 7.6
- CHEK2 (checkpoint kinase 2): biochemical pActivity 6.8
- CAMK2B (calcium/calmodulin dependent protein kinase II beta): biochemical pActivity 5.2
- STK17A (serine/threonine kinase 17a): biochemical pActivity 7.2
- PIM1 (Pim-1 proto-oncogene, serine/threonine kinase): biochemical pActivity 7.1
- BRSK1 (BR serine/threonine kinase 1): biochemical pActivity 5.6
- PRKD3 (protein kinase D3): biochemical pActivity 6.6
- IRAK1 (interleukin 1 receptor associated kinase 1): biochemical pActivity 5.3
- MAPK1 (mitogen-activated protein kinase 1): biochemical pActivity 5.93
